TG(24:0/22:4(7Z,10Z,13Z,16Z)/22:6(4Z,7Z,10Z,13Z,16Z,19Z))
Homo sapiens, Harmonizome dataset HMDB Metabolites of Enzymes

Link: http://www.hmdb.ca/metabolites/HMDB47531
Set type: metabolite
Association: protein-metabolite associations by manual literature curation
Measurement: association by literature curation

Genes (34):
- MGLL (monoglyceride lipase)
- LIPF (lipase F, gastric type)
- LIPA (lipase A, lysosomal acid type)
- CPT2 (carnitine palmitoyltransferase 2)
- DGAT2 (diacylglycerol O-acyltransferase 2)
- APOA5 (apolipoprotein A5)
- SLC27A1 (solute carrier family 27 member 1)
- LIPG (lipase G, endothelial type)
- LPL (lipoprotein lipase)
- MOGAT2 (monoacylglycerol O-acyltransferase 2)
- APOB (apolipoprotein B)
- CD36 (CD36 molecule (CD36 blood group))
- MOGAT3 (monoacylglycerol O-acyltransferase 3)
- PLB1 (phospholipase B1)
- APOC3 (apolipoprotein C3)
- CES1 (carboxylesterase 1)
- P4HB (prolyl 4-hydroxylase subunit beta)
- APOA1 (apolipoprotein A1)
- PNPLA3 (patatin like domain 3, 1-acylglycerol-3-phosphate O-acyltransferase)
- MOGAT1 (monoacylglycerol O-acyltransferase 1)
- LIPC (lipase C, hepatic type)
- CEL (carboxyl ester lipase)
- CPT1B (carnitine palmitoyltransferase 1B)
- APOA4 (apolipoprotein A4)
- PNLIPRP2 (pancreatic lipase related protein 2 (gene/pseudogene))
- PNPLA4 (patatin like domain 4, phospholipase and triacylglycerol lipase)
- CETP (cholesteryl ester transfer protein)
- PNLIP (pancreatic lipase)
- CPT1A (carnitine palmitoyltransferase 1A)
- PNLIPRP1 (pancreatic lipase related protein 1)
- LIPE (lipase E, hormone sensitive type)
- APOE (apolipoprotein E)
- MTTP (microsomal triglyceride transfer protein)
- DGAT1 (diacylglycerol O-acyltransferase 1)
